Transcription factor: FOXC2 (forkhead box C2)
Species: Homo sapiens
Database: ChEA3 tissue library, lymphatic
Content: genes co-expressed with the factor in samples of this tissue

Co-expressed genes (300):
IQCJ-SCHIP1, C8orf48, TIMP2, FBXL7, FBLIM1, EHD2, ANXA5, GSTT2, CAV2, CAV1, NACAD, SOX7, MARVELD1, ASAP2, CYB5R3, CALU, RHOJ, NR2F1, TBX1, VAMP3, SHISA4, RPL23AP96, MFAP2, ANXA2P1, PPP2CB,
TBX18, IGF2BP2, SCNN1B, LOX, PRRG1, PARVA, ABI3BP, REXO2, SEPTIN10, RP11-174O3.1, RP11-566K11.2, TSPAN18, MANSC1, ARAP3, DNAJB4, SBDS, TULP3, AC009336.19, CYTL1, SPESP1, COLEC12, CIMAP1D, ECSCR, ERG, SLC66A1LP,
WWTR1, APP, SLC30A3, SYDE1, PDLIM4, NGF, BCAR1, FABP5P7, TCF7L1, PROCR, TGFB2, PALMD, AC104843.3, SRPX, MXRA7, DIRAS3, RAB5C, EDN1, RP11-101E5.7, TUBB6, CD34, RAC1, TCEAL4, CAVIN3, GINM1,
PCDHGB7, GPRC5B, GLRB, BMP4, TMEM88, WLS, RTN4, CD9, NYAP1, RP11-889L3.4, TCF15, CFL2, SEC63, NUDT4, EFNB2, CLIC4, AC005251.3, ITGA3, POGLUT3, CKAP4, SGCB, RP11-386G11.11, TMEM109, NFE2L1, RP11-395L14.13,
CTD-2135J3.4, SH3D19, LIMA1, TSPAN5, DYNLT5, HOXB8, HRH1, MAPK3, PLBD2, RP11-760D2.7, RP13-444K19.1, SNX7, GIPC3, HOXD9, THSD4, ADGRL4, MET, CCNYL1, SORBS2, OSBPL6, TEAD2, CAVIN1, OLFML3, A4GALT, ARHGEF15,
THRA, CD276, FAM162B, VKORC1L1, MSRB3, DNALI1, HMGA2, LEPROT, DBN1, TUBB2BP1, RBFOX2, CCN1, RP11-322E11.6, PRSS23, RPS24P13, POPDC3, SNRPEP4, ARHGAP23, CLDN11, JCAD, SGIP1, BCAR1P2, PSMD12P1, ACTN1, HOXD1,
PPIAP9, RAMP2, PRCP, AC009065.1, FKBP10, AC091654.7, HMGA1P1, PTMS, SYNPO, RP1-317E23.6, FTH1P15, HSPB1P1, DDAH1, EPAS1, MCFD2, GS1-184P14.2, DLC1, RPL37P6, DCBLD2, FERMT2, SMIM10, HERC2P7, RASSF8, RPSAP73, RP11-212D19.4,
CRTAP, KANK2, CDK2AP1, CDH13, POLR3G, PEA15, HSPE1P3, VIM, CLIP3, GNG12, NR2F2, GPR4, LOXL2, RP11-403B2.10, TCEAL3, NUMBL, AFAP1, RPL13AP5, HOXC8, KCTD9, HHIP, COX6A1P2, ASPH, PCGF2, RPL6P27,
CD99, B3GNT5, RPS26P6, NRARP, GBX2, ATP6V1G3, MTND6P3, ANXA2, DCTN6, SGCE, SUMO1P4, HSPB1P2, GNAI1, CACNG6, EOGT, ARMC10P1, HOXA4, PDGFC, PIERCE2, HSP90AB2P, NXN, HOXD10, YBX3, MTUS1, NRSN2,
SCARA3, MRPL50P2, NRN1, CTC-232H10.1, PDLIM7, CERCAM, HOXA2, SOX18, CHCHD4P4, PCDHB7, ARMCX2, ARSJ, HOXD8, FIBCD1, LTBP1, BEX3, FLNC, HOXC9, PCDHGA11, MYCT1, SCHIP1, FGFR1, RPL5P29, KITLG, UBE2SP1,
SHB, ZC3H7B, PXDN, CCL2, RBMS2, CNRIP1, LAMP3, BCL2L2, LAPTM4A, NFIX, TJP1, TM4SF1, TSLIG3A, PLOD2, NAP1L1P1, COX20P1, S100A3, PCDHGA12, DYNLRB1, RP11-137J7.3, C1GALT1C1L, RP3-399J4.2, RP11-805F19.4, RAB5A, SH3GL1,
CAPN2, NUMB, EMCN, C5orf24, DKK3, INPP1, DNAJC5G, NPTN, TGFB1I1, RP11-989E6.13, PEAR1, TPBG, RRAS, ABBA01000934.1, WFS1, CORO1C, NHSL1, AB019441.29, RPL36AP55, DMTN, CDH5, CHMP3, PCDHGA2, PODXL, TCEAL7
